# GATOR2 complex

Organism: Candida dubliniensis CD36
Source: Gene Ontology annotations
Aspect: cellular component
Evidence codes: IEA electronic annotation

A multiprotein subcomplex of the GATOR complex that regulates TORC1 signaling by interacting with the Rag GTPase. In human, this complex consists of WDR24, WDR59, MIOS, SEH1L, and SEC13. In S. cerevisiae, this complex is referred to as SEACAT and contains the Sea2p, Sea3p, Sea4p, Seh1p, Sec13p proteins.

Genes annotated directly: part of, IEA (5):
- CD36_84400 (uncharacterized protein)
- CD36_35350 (uncharacterized protein)
- SEC13 (GTPase-activating protein)
- SEH1 (Seh1p)
- CD36_26130 (uncharacterized protein)

Identifier: GO:0061700
Synonyms: SEACAT complex
Parent terms: is a protein-containing complex; part of Seh1-associated complex
